GO term: inositol-1,4-bisphosphate 1-phosphatase activity
Species: Homo sapiens
Database: Gene Ontology annotations
Description: Catalysis of the reaction: 1D-myo-inositol 1,4-bisphosphate + H2O = 1D-myo-inositol 4-phosphate + phosphate.
Identifier: GO:0004441
Parent terms: is a inositol bisphosphate phosphatase activity
Aspect: molecular function
Evidence codes: EXP inferred from experiment; IBA biological aspect of ancestor; IEA electronic annotation; ISS sequence or structural similarity; TAS traceable author statement

Genes annotated directly (2):
- INPP1 (inositol polyphosphate-1-phosphatase): enables, TAS PMID:8390685; IEA; ISS; IBA
- BPNT1 (3'(2'), 5'-bisphosphate nucleotidase 1): enables, EXP PMID:10675562; IEA
